Organism: Mus musculus
Source: miEAA, GO Annotations indirect mature

microRNAs (77):
- mmu-miR-466l-5p
- mmu-miR-466d-5p
- mmu-miR-466p-5p
- mmu-miR-207
- mmu-miR-144-3p
- mmu-miR-1906
- mmu-miR-466i-5p
- mmu-miR-9-5p
- mmu-miR-466q
- mmu-miR-3064-5p
- mmu-miR-335-5p
- mmu-miR-3058-5p
- mmu-miR-16-5p
- mmu-miR-1187
- mmu-miR-466f-3p
- mmu-miR-362-3p
- mmu-miR-3064-3p
- mmu-miR-710
- mmu-miR-692
- mmu-miR-503-5p
- mmu-miR-669n
- mmu-miR-17-5p
- mmu-miR-350-3p
- mmu-miR-194-5p
- mmu-miR-669f-3p
- mmu-miR-466o-3p
- mmu-miR-466e-5p
- mmu-miR-466k
- mmu-miR-592-5p
- mmu-miR-466a-5p
- mmu-miR-329-3p
- mmu-miR-340-5p
- mmu-miR-99b-5p
- mmu-miR-466b-5p
- mmu-miR-324-3p
- mmu-miR-155-5p
- mmu-miR-15a-5p
- mmu-miR-665-3p
- mmu-miR-497a-5p
- mmu-miR-669c-3p
- mmu-miR-7a-5p
- mmu-miR-15b-5p
- mmu-miR-3473c
- mmu-miR-466i-3p
- mmu-miR-370-3p
- mmu-miR-3110-3p
- mmu-miR-466m-3p
- mmu-miR-149-5p
- mmu-miR-26a-5p
- mmu-miR-362-5p
- mmu-miR-132-3p
- mmu-miR-297a-5p
- mmu-miR-195a-5p
- mmu-miR-3057-3p
- mmu-miR-1907
- mmu-miR-3059-5p
- mmu-miR-291b-3p
- mmu-miR-669b-5p
- mmu-miR-466c-5p
- mmu-miR-666-3p
- mmu-miR-335-3p
- mmu-miR-24-3p
- mmu-miR-693-5p
- mmu-miR-466o-5p
- mmu-miR-188-5p
- mmu-miR-212-5p
- mmu-miR-875-5p
- mmu-miR-212-3p
- mmu-miR-377-3p
- mmu-miR-712-5p
- mmu-miR-451a
- mmu-miR-322-5p
- mmu-miR-34b-5p
- mmu-miR-3085-3p
- mmu-miR-467f
- mmu-miR-342-3p
- mmu-miR-101b-3p

microRNA set: cellular response to nutrient levels (GO:0031669)
